interleukin-1 receptor complex
Bos taurus, Gene Ontology annotations

A protein complex that binds interleukin-1; comprises an alpha and a beta subunit.

Identifier: GO:0045323
Synonyms: IL-1 receptor complex
Parent terms: is a plasma membrane signaling receptor complex
Aspect: cellular component
Evidence codes: IEA electronic annotation

Genes annotated directly (2):
- IL1R2 (interleukin 1 receptor type 2): part of, IEA
- IL1RAP (interleukin 1 receptor accessory protein): part of, IEA
